Organism: Homo sapiens
Source: Enrichr library DisGeNET
Set type: genes associated with a disease
Resource: https://www.disgenet.org

Genes (24):
- PC (pyruvate carboxylase)
- CPD (carboxypeptidase D)
- F3 (coagulation factor III, tissue factor)
- MTHFR (methylenetetrahydrofolate reductase)
- HLA-DRB1 (major histocompatibility complex, class II, DR beta 1)
- PRH2 (proline rich protein HaeIII subfamily 2)
- SERPINE1 (serpin family E member 1)
- HLA-DMA (major histocompatibility complex, class II, DM alpha)
- APC (APC regulator of Wnt signaling pathway)
- F2 (coagulation factor II, thrombin)
- HEY1 (hes related family bHLH transcription factor with YRPW motif 1)
- C4BPB (complement component 4 binding protein beta)
- APOH (apolipoprotein H)
- LPA (lipoprotein(a))
- C4BPA (complement component 4 binding protein alpha)
- SERPINB2 (serpin family B member 2)
- PRH1 (proline rich protein HaeIII subfamily 1)
- F8 (coagulation factor VIII)
- F5 (coagulation factor V)
- TFPI (tissue factor pathway inhibitor)
- VWF (von Willebrand factor)
- SERPINC1 (serpin family C member 1)
- C20orf181 (chromosome 20 putative open reading frame 181)
- HLA-DQB1 (major histocompatibility complex, class II, DQ beta 1)

Set: Lupus anticoagulant disorder
